Organism: Homo sapiens
Source: miEAA, GO Annotations indirect mature

microRNAs (71):
- hsa-let-7a-5p
- hsa-let-7b-5p
- hsa-let-7c-5p
- hsa-let-7d-5p
- hsa-let-7e-5p
- hsa-let-7f-5p
- hsa-let-7g-5p
- hsa-let-7i-5p
- hsa-miR-101-3p
- hsa-miR-103a-3p
- hsa-miR-107
- hsa-miR-1238-3p
- hsa-miR-128-3p
- hsa-miR-130b-5p
- hsa-miR-136-3p
- hsa-miR-144-3p
- hsa-miR-148b-3p
- hsa-miR-15a-5p
- hsa-miR-15b-5p
- hsa-miR-16-5p
- hsa-miR-181a-5p
- hsa-miR-186-5p
- hsa-miR-193b-3p
- hsa-miR-195-5p
- hsa-miR-196a-5p
- hsa-miR-196b-5p
- hsa-miR-199a-5p
- hsa-miR-202-3p
- hsa-miR-21-5p
- hsa-miR-216a-3p
- hsa-miR-218-5p
- hsa-miR-27a-3p
- hsa-miR-27b-3p
- hsa-miR-3183
- hsa-miR-330-3p
- hsa-miR-335-5p
- hsa-miR-3681-3p
- hsa-miR-369-5p
- hsa-miR-3690
- hsa-miR-382-3p
- hsa-miR-424-5p
- hsa-miR-4310
- hsa-miR-4458
- hsa-miR-4500
- hsa-miR-4638-3p
- hsa-miR-4723-3p
- hsa-miR-4753-3p
- hsa-miR-497-5p
- hsa-miR-513a-5p
- hsa-miR-541-5p
- hsa-miR-548ae-3p
- hsa-miR-548ah-3p
- hsa-miR-548aj-3p
- hsa-miR-548am-3p
- hsa-miR-548aq-3p
- hsa-miR-548j-3p
- hsa-miR-548x-3p
- hsa-miR-582-5p
- hsa-miR-670-3p
- hsa-miR-6715a-3p
- hsa-miR-6769b-3p
- hsa-miR-6780a-3p
- hsa-miR-6817-3p
- hsa-miR-6838-5p
- hsa-miR-6873-3p
- hsa-miR-6881-3p
- hsa-miR-7110-3p
- hsa-miR-7111-3p
- hsa-miR-7157-5p
- hsa-miR-9-5p
- hsa-miR-98-5p

microRNA set: response to prostaglandin E (GO:0034695)
